# adenylate cyclase-activating G protein-coupled receptor signaling pathway

Organism: Danio rerio
Source: Gene Ontology annotations
Aspect: biological process
Evidence codes: IBA biological aspect of ancestor; IDA direct assay; IEA electronic annotation; IMP mutant phenotype

A G protein-coupled receptor signaling pathway in which the signal is transmitted via the activation of adenylyl cyclase activity which results in an increase in the intracellular concentration of cyclic AMP (cAMP). This pathway is negatively regulated by phosphodiesterase, which cleaves cAMP and terminates the signaling.

Genes annotated directly (9):
- gpr4 (G protein-coupled receptor 4): involved in, IDA PMID:39799123; IEA
- pth2 (parathyroid hormone 2): acts upstream of or within, IDA PMID:15297442
- gpr161a (G protein-coupled receptor 161a): involved in, IMP PMID:33531430; IBA
- mc4r (melanocortin 4 receptor): acts upstream of or within, IDA PMID:23869017 | involved in, IBA
- drd1a (dopamine receptor D1a): involved in, IEA
- pth2ra (parathyroid hormone 2 receptor a): acts upstream of or within, IDA PMID:15297442
- drd5a (dopamine receptor D5a): involved in, IEA
- mc2r (melanocortin 2 receptor): acts upstream of or within, IDA PMID:20138960 | involved in, IBA
- crhr1 (corticotropin releasing hormone receptor 1): involved in, IBA; IEA

Genes annotated directly: involved in, IBA (43):
s1pr4, si:ch211-132f19.7, si:dkey-206f10.1, adgrf3b, adcy7, ptgir, gall, prkar2aa, tmem116, admb, adcy6a, adcy2b, gal, adgrg6, adcy6b, adma, lgr6, adgrf3a, prkar1aa, s1pr3a, prkar2b, rxfp2b, s1pr3b, adcy2a, mc5ra,
s1pr1, prkx, ptger2b, mc5rb, s1pr5a, ptger3, ptger4b, calcrlb, adm2b, mc3r, prkacaa, s1pr2, lpar2b, gpr78b, adcy9a, pth4, rxfp2l, gcgra

Further genes annotated to more specific terms (10):
- adra1aa (adrenoceptor alpha 1Aa)
- adra1ab (adrenoceptor alpha 1Ab)
- adra1d (adrenoceptor alpha 1D)
- adra2a (adrenoceptor alpha 2A)
- adrb3a (adrenoceptor beta 3a)
- drd5b
- drd7 (dopamine receptor D7)
- gnas (GNAS complex locus)
- gpbar1 (G protein-coupled bile acid receptor 1)
- gpr61 (G protein-coupled receptor 61)

Identifier: GO:0007189
Synonyms: adenylate cyclase-activating GPCR signaling pathway; G protein signaling, adenylate cyclase activating pathway; G protein signaling, adenylyl cyclase activating pathway; G protein signalling, adenylate cyclase activating pathway; G protein signalling, adenylyl cyclase activating pathway; G-protein signaling, adenylate cyclase activating pathway
Parent terms: is a adenylate cyclase-modulating G protein-coupled receptor signaling pathway
Child terms with annotated genes: adenylate cyclase-activating dopamine receptor signaling pathway (2); ligand-independent adenylate cyclase-activating G protein-coupled receptor signaling pathway (1); adenylate cyclase-activating G protein-coupled bile acid receptor signaling pathway (1); adenylate cyclase-activating adrenergic receptor signaling pathway (7)
